12917207-Table1
Homo sapiens, Harmonizome dataset GeneSigDB Published Gene Signatures

Study: PMID:12917207
Link: http://genesigdb.org/genesigdb/signaturedetail.jsp?signatureId=12917207-Table1
Set type: PubMedID
Association: gene-PubMedID associations by PubMedID of publication reporting gene signature
Measurement: association by data aggregation

Genes (26):
CCN1, SPINK5, SMO, ANPEP, HSPA8, TMEM164, SSBP4, HMGCS2, MEP1B, HOXB6, S100A4, APOBEC1, TPT1, EIF5, EFEMP1, MAFG, POSTN, HNRNPDL, MAPKAPK5-AS1, HOXB13, MYL5, SLC16A1, RPL38, SEPTIN9, ST6GALNAC6,
ZFX
